glycine catabolic process (GO:0006546)
Mus musculus, miEAA, GO Annotations indirect mature

microRNAs (1):
- mmu-miR-362-5p
